MAP3K12 (mitogen-activated protein kinase kinase kinase 12)
Homo sapiens, KEA3, ARCHS4.coexp library

Content: genes co-expressed with the kinase across public RNA-seq samples

Co-expressed genes (300):
ANKS3, PALM, BSN, WASH6P, MFSD12, STX1B, MSLNL, PHYHIP, RHOBTB2, KCNT1, DIRAS2, PHLDB1, HYPK, CICP16, DOC2A, SRCIN1, KIF5A, CPLX2, ZNF891, CNTNAP1, BEST1, HEMK1, FAM168A, DNAH17, PRSS53,
NLGN2, KLC2, RBFOX3, C2CD3, GLI1, RAB3A, ARHGEF4, CADM3, DNM1, ZNF629, CEND1, NXPH3, GNAO1, CRTC1, CLN5, ACP4, KRT8P29, KPNA5, ZNF506, RPS6KA5, EME2, SPHK2, ZNF8, RPH3A, MGAT5B,
APC2, PPP1R37, LMTK3, STXBP1, WASH5P, CLSTN3, PSD, CCDC57, HEXIM1, TAS1R3, RTEL1-TNFRSF6B, TNS2, MAPT, CNKSR3, ARHGAP39, MCRIP2, BRSK2, GGCX, TSPAN31, TTLL3, TMEM151B, SYNGAP1, PAQR4, AGAP2, SH3PXD2A,
SV2A, CYP27B1, PPFIA3, NSUN5P1, KCNJ9, ATXN3, JMJD8, PCSK7, KAZALD1, TIGD5, NUMBL, IFFO1, RILPL1, MORC4, CFLAR, GATD1, MICAL3, PPFIA4, FSCN2, SMAD2, HECTD4, TRIM41, B3GALT4, ARHGEF25, HSD17B1,
VPS53, WFIKKN1, CACNB3, MAPK8IP3, DISP2, SCAND2P, BRICD5, MC1R, IQSEC3, ING1, KIAA1328, WTIP, SPTBN4, CHST12, P2RY11, TSLIG3C, NRXN2, TLCD2, NFE2L3, SGSM2, MEGF8, HSD17B1P1, PRRT2, PKD1, ZNF446,
SCAMP5, AGO3, ZBTB12, RNF224, CFAP54, ZNF646, SLC33A2, TMC5, OR6L2P, MNT, FOXD4L4, SLFNL1, MAN2C1, AVPR2, FOXD4L3, GPR151, ST3GAL2, CIMAP1A, CTIF, CA5A, LRFN4, UBAP1L, TMEM184A, SPRYD4, ACAP3,
WDR90, MCCD1, PLCXD1, MTCL2, EPN1, KCNB1, TPPP, ZNF831, SPSB2, MPV17L, BLOC1S6, CLIP3, TRIM52, FBXO41, LTBP3, NYAP1, PSPN, RCE1, ZACN, NTN3, PEX26, SLC46A1, ZNF587, MBD6, CDK10,
ZNF556, MZF1, UNC13A, DLG4, ZNF814, MAVS, ATN1, SLC27A1, NEIL1, RUNDC3A, DNASE1L2, CIMAP1B, KMT2D, HAGHL, OPA3, CAMTA2, ZNF324, FAM221A, AMH, CACNA1A, RAB6B, TMEM240, MPI, YPEL4, GAS7,
ACTL11P, COX20, EFEMP2, CSPG4P11, RNF225, B4GALNT1, HERC2P8, SLC8A2, B3GAT1, BRSK1, RECQL4, SFXN2, SURF6, PLXNA3, MAPKAPK5, METRN, SPTAN1, FZR1, SPIRE2, LRRC24, CYSLTR1, MCF2L, MSH4, TMPRSS9, TEX2,
FAM131B, CCDC24, MAST1, CSNK1D, METTL21A, CARD14, MAMDC4, PEAK1, NTF6A, RAB11FIP3, WDPCP, ABR, ZNF793, POLR2J3, C20orf204, FAIM2, LZTR1, ADGRL1, ZSWIM4, RABL6, HERC2P5, SYP, KIF1A, ARHGDIA, SARM1,
CCDC166, TYRO3, PTOV1, GDI1, C1QTNF8, TMEM120B, MAPK8IP2, GLI4, SAMD14, CACTIN, GRIN2C, ZNF445, ENOSF1, TRIM73, CIRBP, CHRNB2, SFXN5, FAM131A, GIPC3, E4F1, SLC35E3, GGA3, SIDT2, RAB26, SLC9A5,
ANTKMT, ASB6, DMPK, C5AR2, RPAP2, ANKLE2, PACSIN1, SNX32, CBFA2T2, ATP1A3, NPIPA1, GRIN1, NDRG4, ZNF276, ZNF79, RXFP4, ADAM11, NISCH, APLP1, RGS11, NFASC, GABBR1, PRR25, MAPK8IP1, LENEP
